# cortical actin cytoskeleton (GO:0030864)

Organism: Caenorhabditis elegans
Source: WormEnrichr library GO Cellular Component 2018
Set type: genes annotated to a Gene Ontology cellular component

Genes (22):
- tag-138 (ENTH domain-containing protein)
- wip-1 (WH2 domain-containing protein)
- cas-2 (C-CAP/cofactor C-like domain-containing protein)
- rpi-1 (Protein rpi-1)
- aipl-1 (Anaphase-promoting complex subunit 4-like WD40 domain-containing protein)
- B0280.2 (uncharacterized protein)
- unc-94 (Tropomodulin)
- C06C3.3 (Doublecortin domain-containing protein)
- C31C9.6 (WH1 domain-containing protein)
- lgl-1 (Lethal giant larvae homologue 2 domain-containing protein)
- unc-78 (Actin-interacting protein 1)
- cas-1 (Adenylyl cyclase-associated protein;C-CAP/cofactor C-like domain-containing protein)
- Y65B4A.4 (uncharacterized protein)
- ifb-2 (Intermediate filament protein ifb-2)
- hipr-1 (Huntington interacting protein related 1)
- act-5 (Actin)
- nab-1 (Neurabin-1)
- pkc-3 (Protein kinase C-like 3)
- W07G1.1 (Doublecortin domain-containing protein)
- wsp-1 (CRIB domain-containing protein)
- Y18D10A.22 (pseudo)
- cap-1 (F-actin-capping protein subunit alpha)
